Organism: Homo sapiens
Source: Enrichr library BioPlex 2017
Set type: proteins that physically interact with the named protein or belong to its complex
Resource: http://bioplex.hms.harvard.edu/

Genes (12):
IQCN, C6orf141, LYPD4, DDHD2, SEC31A, RABL2A, GPX7, PRMT6, SNRNP27, NAAA, TRIM32, ARHGAP25

Gene list: SEC23IP
